GO term: cystathionine gamma-synthase activity
Species: Candida albicans SC5314
Database: Gene Ontology annotations
Description: Catalysis of the reaction: L-cysteine + O-succinyl-L-homoserine = H+ + L,L-cystathionine + succinate.
Identifier: GO:0003962
Synonyms: CTT gamma synthase activity; cystathionine g-synthase activity; cystathionine gamma synthase activity; O-succinyl-L-homoserine (thiol)-lyase activity; O-succinyl-L-homoserine succinate-lyase activity
Parent terms: is a transferase activity, transferring alkyl or aryl (other than methyl) groups
Aspect: molecular function
Evidence codes: IBA biological aspect of ancestor

Genes annotated directly (1):
- STR2 (cystathionine gamma-synthase): enables, IBA
